# P7.pppp

Organism: Caenorhabditis elegans
Source: Alliance of Genome Resources curated wild-type expression

Posterior daughter cell of P7.ppp, fuses into hermaphrodite vulA syncytium.

Genes expressed here (2):
- mab-5 (Homeobox protein mab-5): (Nematoda Life Stage, immunohistochemistry) PMID:8103754
- nhr-57 (Nuclear hormone receptor family member nhr-57): (Nematoda Life Stage, in situ reporter) PMID:31126994

Identifier: WBbt:0004432
Parent terms: is a vulval syncytia precursor
